# peroxisomal matrix

Organism: Rattus norvegicus
Source: Gene Ontology annotations
Aspect: cellular component
Evidence codes: EXP inferred from experiment; IBA biological aspect of ancestor; IDA direct assay; IEA electronic annotation; ISO sequence orthology; ISS sequence or structural similarity; TAS traceable author statement

The volume contained within the membranes of a peroxisome; in many cells the matrix contains a crystalloid core largely composed of urate oxidase.

Genes annotated directly (28):
- Hspd1 (heat shock protein family D (Hsp60) member 1): located in, IDA PMID:8882520
- Pex5 (peroxisomal biogenesis factor 5): is active in, ISS; ISO | located in, ISS; IEA; ISO
- Acox1 (acyl-CoA oxidase 1): is active in, ISO | located in, TAS
- Ehhadh (enoyl-CoA hydratase and 3-hydroxyacyl CoA dehydrogenase): is active in, IEA; ISO
- Agxt (alanine--glyoxylate aminotransferase): located in, ISO
- Atm (ATM serine/threonine kinase): is active in, ISO | located in, IEA
- Scp2 (sterol carrier protein 2): located in, IDA PMID:8063752
- Prdx5 (peroxiredoxin 5): located in, ISS; IEA; ISO
- Hao2 (hydroxyacid oxidase 2): is active in, IBA | located in, ISO
- Ddo (D-aspartate oxidase): is active in, IBA | located in, EXP PMID:12209855; EXP PMID:1991137; ISS; IEA; 1 more
- Abcd3 (ATP binding cassette subfamily D member 3): located in, IEA; ISO
- Eci2 (enoyl-CoA delta isomerase 2): is active in, IBA | located in, EXP PMID:11781327; IEA; ISO
- Lonp2 (lon peptidase 2, peroxisomal): located in, IDA PMID:14561759; IEA; ISO
- Acot8 (acyl-CoA thioesterase 8): is active in, IBA; ISO | located in, EXP PMID:10092594; EXP PMID:11785945; IEA; ISO
- Cat (catalase): located in, IDA PMID:26961980; IEA; ISO
- Prdx1 (peroxiredoxin 1): located in, IDA PMID:14623930
- Uox (urate oxidase): located in, TAS PMID:3182808
- Paox (polyamine oxidase): located in, IDA PMID:7560898
- Pomc (proopiomelanocortin): located in, ISO
- Idh1 (isocitrate dehydrogenase (NADP(+)) 1): is active in, IEA; ISO
- Mlycd (malonyl-CoA decarboxylase): is active in, IBA | located in, IDA PMID:16298369; IEA
- Pex7 (peroxisomal biogenesis factor 7): is active in, ISO | located in, IEA; ISO
- Tysnd1 (trypsin like peroxisomal matrix peptidase 1): located in, IEA
- Dao (D-amino-acid oxidase): is active in, IBA; ISO | located in, IDA PMID:26961980; IDA PMID:2896644; IEA; ISO
- Ide (insulin degrading enzyme): is active in, IBA | located in, IDA PMID:11235899
- Mvd (mevalonate diphosphate decarboxylase): located in, IDA PMID:11767099
- Hao1 (hydroxyacid oxidase 1): located in, IEA; ISO
- Fabp1 (fatty acid binding protein 1): located in, IDA PMID:16262600

Genes annotated directly: is active in, ISO (4):
Acaa1b, Hsd17b4, Crym, Pipox

Identifier: GO:0005782
Synonyms: peroxisomal lumen
Parent terms: is a microbody lumen; part of peroxisome
